Disease: agenesis of corpus callosum, cardiac, ocular, and genital syndrome
Species: Homo sapiens
Database: GenCC gene-disease validity submissions
Identifier: MONDO:0030065

Genes (1):
- CDH2 (cadherin 2): moderate (autosomal dominant, Ambry Genetics); strong (autosomal dominant, Labcorp Genetics (formerly Invitae)) PMID:31585109; strong (autosomal dominant, G2P) PMID:31585109 PMID:31650526; definitive (autosomal dominant, ClinGen) PMID:17222817 PMID:18996109
